# abetalipoproteinemia

Organism: Xenopus tropicalis
Source: Alliance of Genome Resources disease annotations
Evidence codes: IEA electronic annotation

A hypolipoproteinemia that is characterized by an inability to fully absorb dietary fats, cholesterol and fat-soluble vitamins, has material basis in an autosomal recessive disorder of lipid metabolism that has material basis in mutation in the microsomal triglyceride transfer protein that catalyzes the transport of lipids and is required in the secretion of BETA-LIPOPROTEINS.

Associated genes (1):
- mttp (microsomal triglyceride transfer protein, gene 1): implicated via orthology, IEA based on MTTP (Hsa)

Identifier: DOID:1386
Synonyms: ABETALIPOPROTEINAEMIA; ABL; Bassen Kornzweig disease; Bassen Kornzweig Syndrome; betalipoprotein deficiency disease; betalipoprotein deficiency diseases
Parent terms: is a autosomal recessive disease; is a hypolipoproteinemia; is a hypobetalipoproteinemia; is a acanthocytosis
